Organism: Rattus norvegicus
Source: Gene Ontology annotations
Aspect: biological process
Evidence codes: IEA electronic annotation; ISO sequence orthology

Genes annotated directly (1):
- Atp13a2 (ATPase cation transporting 13A2): involved in, IEA; ISO

Genes annotated directly: acts upstream of or within, ISO (7):
- Gimap6 (GTPase, IMAP family member 6)
- Pik3c2a (phosphatidylinositol-4-phosphate 3-kinase, catalytic subunit type 2 alpha)
- Gba1 (glucosylceramidase beta 1)
- Spg11 (SPG11 vesicle trafficking associated, spatacsin)
- Pik3c2b (phosphatidylinositol-4-phosphate 3-kinase, catalytic subunit type 2 beta)
- Atg9b (autophagy related 9B)
- Zfyve26 (zinc finger FYVE-type containing 26)

Further genes annotated to more specific terms (87):
Retreg1, Bnip3, Atg9a, Synpo2, Sting1, Irgq, Wipi1, LOC134484162, Tp53inp1, Atg4a, Emc6, Pik3c3, Atg10, Irgm, Dnajc16, Atg3, Ifgga2l1, Atg2a, Wdr45b, Tp53inp2, Mfn2, Retreg2, Ap4m1, Lrba, Tcirg1,
Ubqln1, Ulk3, Rab1a, Ap5z1, Epm2a, Rufy4, Trim32, Becn2, Atp2a2, Elapor1, Atg2b, Map1lc3a, Stbd1, Atg16l1, Rab1b, Ifgga4l, Atg4d, Ulk2, Becn1, Atg4b, Ctsd, Tom1, Rab33b, Stx17, Atg16l2,
Wdr45, Rab7a, Rab23, Gabarap, Atg4c, Arfip2, Rab43, Atg13, Igtp, Rab19, Gabarapl1, Wipi2, Ulk1, Atg12, LOC134483037, Atg14, Elavl1, Rb1cc1, RGD1559575, Atg7, Tmem41b, Rab33a, Traf6, Atg101, Stx12,
Ifi47, Cln3, Vmp1, Gabarapl2, Ubqln2, Retreg3, Map1lc3b, Pacs2, Atg5, Smurf1, Ambra1, Psen1

GO term: autophagosome organization
A process that is carried out at the cellular level which results in the assembly, arrangement of constituent parts, or disassembly of an autophagosome.
Identifier: GO:1905037
Synonyms: autophagic vacuole organization
Parent terms: is a vacuole organization; part of macroautophagy
Child terms with annotated genes: autophagosome assembly (85); regulation of autophagosome size (4)
